# single-stranded DNA endonuclease activity

Organism: Xenopus tropicalis
Source: Gene Ontology annotations
Aspect: molecular function
Evidence codes: IBA biological aspect of ancestor

Catalysis of the hydrolysis of ester linkages within a single-stranded deoxyribonucleic acid molecule by creating internal breaks.

Genes annotated directly (1):
- mre11 (MRE11 homolog, double strand break repair nuclease): enables, IBA

Further genes annotated to more specific terms (2):
- snd1 (staphylococcal nuclease and tudor domain containing protein 1)
- ercc4 (excision repair cross-complementation group 4)

Identifier: GO:0000014
Synonyms: single-stranded DNA endodeoxyribonuclease activity
Parent terms: is a DNA endonuclease activity; is a hydrolase activity, acting on ester bonds
Child terms with annotated genes: 3' overhang single-stranded DNA endonuclease activity (2)
